# PMC8384902-mmc2.xlsx-3 ASCL1 High subtype-Gene Symbol ASCL1

Organism: Homo sapiens
Source: Enrichr library Rummagene transcription factors
Set type: gene sets mined from supplementary tables of open-access papers
Resource: https://rummagene.com/

Genes (805):
FLOT2, STX1A, TLCD1, ARAP1, R3HDM2, TIMELESS, HOXB5, B3GAT3, TPI1, MSI2, ZBTB22, EPOP, MRPL51, AURKB, TOX3, TXNDC12, BMF, GAPDH, CTDNEP1, WASF2, LRRC61, BCL2, PYGO2, SECISBP2, PSG8,
TMEM223, MYL6, PRRC2A, MRPS12, SLC27A5, RXRB, KCNB2, HOXB4, PRR14, H4C4, EXOSC8, RBM39, H4C3, ATG101, BTG2, PTMA, GBA2, ZIC2, TUT1, TPD52, CYB5D1, CD2BP2, SSNA1, BCAT2, DDC,
ELAVL4, ATP5F1B, P3H1, ANKRD17, YY1, TARDBP, NEU1, FOXJ3, RTBDN, SCAF1, CIRBP, ZC3H7A, FASTKD5, RNF11, LFNG, PCMTD2, ATPSCKMT, INHBE, IER2, HPS4, H2BC13, RANBP3, POMT2, ALG5, ZNRD2,
CEACAM5, DAXX, NAA20, TUBB4B, WDR83OS, MFSD11, NUAK2, SIX1, PSG1, PRCC, FADS2, GSTZ1, ZC3H4, NFKBIL1, BCL2L12, TRAPPC1, RNASEH2A, EPN1, THBS3, TUBA1A, KMT2E, TNRC18, RGS16, MEGF8, MTRFR,
PPP1R35, PCGF2, CEP250, ASCL1, SCNN1A, ORAI1, ALDOA, H1-2, VLDLR, EEIG1, ASXL3, DDIT3, RAB13, FOXO6, SCOC, CREB3L4, MBD6, NKX2-1, IRF2BPL, MTURN, BRSK1, ID4, HOXB7, DVL2, PGP,
HOXD8, PTPN6, TFAP2A, MDC1, PPCS, H2AC4, ISL1, ACTG1, SLC39A7, PTMS, STX5, NR0B2, DPM2, ADAM15, CUEDC1, BLTP2, TPRN, TNFSF13, TEDC1, CLK2, SLC7A11, HOXB9, MRPL49, KLHL29, GATAD2B,
PSG3, CBX3, OGFOD2, CHD2, KRT8, ISLR2, TRMT5, CCDC107, LMBR1L, ZNF473, CEACAM1, ZBTB7C, WDR83, FAM174C, PSMD9, VEGFB, TMPO, ZIC5, GET3, CBX5, DEDD2, TBL1XR1, HOXA5, TRIR, TP53,
TMEM179B, CHD7, MTX1, NAIF1, H2BC11, TFIP11, UBE2QL1, CSNK2B, CBFA2T2, CNTROB, INSM1, S100A13, S100A6, ABLIM2, GSE1, WDR74, SCRN2, TIGD3, TUBB, GCDH, TLCD3B, HCN3, MYL6B, PPP1R12C, FEN1,
FDPS, DBH, MRPS23, PDRG1, DAZAP1, LTBR, RIMKLA, MYT1L, HOXA10, TMEM259, TUBA1C, KIFC1, SAMD4B, SUPT5H, NDUFB10, MUS81, SLC25A22, PSG4, SP6, PBXIP1, SUPT6H, MLST8, BAZ1B, DENND4B, GRIK3,
TOB1, MUC1, LONP1, IQCE, H4C9, ETS2, RBM12, ASCC1, CNKSR3, E2F1, ILF2, SLC38A6, RUSC1, XKR7, MPHOSPH9, HSPA1A, MRPS18B, GGCT, TMEM107, POLR2A, ZBTB7B, SUSD6, SOX2, EMG1, CDK5RAP1,
PRDX2, ADAR, KCTD13, FOXA2, H2AC25, MEF2D, SCN3A, EFNA3, RAB11A, ATG16L2, CPT1C, PEG10, ZNHIT2, HOOK2, MYT1, CRIP2, NDUFA11, VARS1, CS, HNRNPA1L2, CALR, TRAF3IP2, DHX16, SAC3D1, PAF1,
H4C12, LTBP3, PA2G4, CRNKL1, CYB5R1, GEMIN7, AP5S1, PLEKHG2, TUBB2A, RPS18, CISD3, NEURL4, DLG4, FBL, SIRT2, FAM89B, RPL18, ATN1, FOXA1, SARS2, MED17, SCGN, LAMTOR1, ZNF775, PCMTD1,
NFIX, CIC, AP4M1, MED25, RERE, ST18, POLR3GL, CTC1, MAT2A, NAV2, SNRPE, TPX2, RPL26L1, TBC1D16, CHD4, DSN1, H2AC8, ATP6V1G2, EHBP1L1, NIBAN2, CD63, CRACDL, RCAN1, PRMT1, SLC3A2,
RPS27, EHMT2, NCAPD2, KDM6B, RAB3B, H4C2, TSPAN4, TM7SF2, FIZ1, NXPH4, HDGF, PPP1R10, RNF5, HSD17B8, SLC25A25, RING1, CXCR4, GPS2, VEZF1, BCL2L1, AP2A1, RIPPLY3, SLC25A21, ABHD16A, TUBD1,
PFDN6, RASD1, VAV2, ESYT1, SAE1, WHR1, LIX1L, DLGAP4, BRAT1, SGCE, CCT5, POLR2L, P3H3, REPIN1, PIH1D1, REV3L, FKBPL, SOX13, LIPE, KRT80, GADD45GIP1, TOX, ACADVL, FAF1, AMDHD2,
ZNF580, PNPLA2, POLR2E, AHDC1, ANAPC2, ZNF48, MRPL24, MAST1, PANK2, DARS1, UQCC3, ENO1, LSM2, FAAP100, CDCA5, PSG6, PSAP, PROX1, ZBTB45, FAM163B, CDKN2C, ID2, ATF6B, NCOA3, DENND4A,
TMEM258, MTAP, HOXB8, PHF23, HOXD11, NUP107, PSMB3, ARL6IP4, NR4A1, PTRH2, HINT2, GPANK1, AGPAT1, MEPCE, CLDN4, FADS1, RNF41, CEP41, SHMT2, ZNF532, FAU, H4C11, CHMP2A, PPP1R14B, MICAL2,
H4C16, DDX39B, JUNB, MSRB1, KLHDC10, CEACAM6, HAX1, RPS16, TMEM250, SNRPGP15, CCDC106, TBC1D17, TARBP1, PHF12, TLE5, ZNF524, KCNA1, NUDT14, CMBL, BAZ2A, ID1, CFL1, COG1, CA11, PUM3,
MTHFD2L, VPS51, IGFBP5, NABP2, LASP1, ASH1L, PAGR1, PRR15L, KIF22, HNRNPUL2, NOL4, EIF5AL1, PAK4, ITPA, CDC42BPG, BAD, BRICD5, SRRD, DLL3, MGST2, FOXG1, PPP4C, MAVS, TOMT, SCAMP3,
SAXO6, KHDC4, CUTA, MDM2, TAF1D, TRMT1, PSG7, NECAB3, COXFA4L2, UCP2, YBX1, ARHGEF2, PSG9, PPT2, TAPBP, FUT1, NUMA1, GPR19, PDE4DIP, WDR46, GBA1, SMARCC2, CCDC167, IRF2BP2, SLC37A1,
CRABP2, SLC39A1, TRPT1, LY6G5B, FRMD8P1, ESRRA, PEX5L, RPS11, H4C6, ATF5, ZNF768, ELF3, BTF3L4, YWHAZ, RPS6KB1, TFF3, MEST, CYTH2, MBIP, HSPBP1, ECH1, FBRS, COPS7B, TTC9C, CASD1,
ZNF184, RASSF6, TUBB2B, PNPO, JTB, ZMYND8, CEP295, CD151, FAM174B, MAML3, GPR162, NDUFAF3, HOXA7, DALRD3, RPS2, CMIP, PDE6D, ELP5, P4HTM, CHTOP, RANGRF, ERF, MTA2, SYNGAP1, HOXD9,
SAFB2, GPR137, LRTOMT, ENO2, RPL28, ABT1, TMEM181, JAG2, MCM7, RPL38, H4C13, IRF3, CEACAM7, WDR6, SYVN1, CHD3, TEAD1, KMT5C, CENPB, MAN2B1, KIF19, BRD2, STARD10, RPL26, GTSE1,
TTC3, HOXD10, H4C15, C1RL, ZNRF2, DUSP16, RFX2, BPHL, HNRNPA2B1, H4C8, RPL23, SNRPG, SCAND1, ADIPOR1, TRIM28, PLCB3, CLDN3, VRK3, MPDU1, YPEL3, CRIP1, FTH1, GANAB, SRSF2, PHB2,
SPEN, SMAD9, ISG20L2, RPS26P11, ABR, DNAJC4, VMP1, NUDT22, FTL, PTOV1, ZBTB4, NCOR2, KRT7, H4C14, SREBF1, PITPNM2, NFE2L2, MAZ, HSPA1B, NRXN1, PHC2, MLLT10, COPZ1, MCF2L, U2AF2,
DXO, ZFHX3, SLC36A4, FARSA, PNKP, ZNF3, HOXB6, PTGES3, PTBP1, CHD6, METTL25B, GRP, TCF12, SEC11C, CDC25B, SDF2, DDRGK1, NKAIN2, SH3BP4, MIPOL1, CDKN1B, SENP3, FRMD8, CKS2, NFIB,
LENG8, TRA2A, H2BC5, FXR2, RPL23A, BAG6, HNRNPA3, DHRS13, FUZ, TRAF4, BCOR, ARHGEF39, JUN, SYT4, SP2, SEC14L1, MED29, EIF4A1, CDKN2A, RAB36, NFKBIB, GADD45G, PIK3R3, TUBA1B, ATP6V0C,
RAB26, TNPO2, CNPY4, TOMM20, BSCL2, CCDC40, RPL13A, ENTREP3, CPNE1, GPX4, OTUB1, INTS5, ACTN4, NACC1, CLDN7, LMO3, STIP1, DNASE2, TAF6, TBC1D24, PIP4K2B, NUP62, NUDC, PBX2, AP2S1,
HNRNPL, NAT14, PPP1R37, H4C1, CKS1B, FKBP2, BCL7A, RGL2, RPS5, CBX8, DDIT4, LZTS3, HNRNPA1, PHF1, NELFB, PIDD1, H4C5, DHX9, ANAPC16, MXD1, IGF2BP3, WRAP53, UBXN1, DYRK1B, EIF5A,
HOXB3, ZBTB12, SYT7, INPPL1, SAFB, BTBD3, TBC1D10B, GSK3A, MTA1, NAA38, USP47, SOX4, BORCS5, PFAS, EFNB3, CHN2, CLTC, ATP5F1D, GLRX5, MSMP, RNASEK, EID2B, CASZ1, RPS15, PIGP,
CLIC1, CDK5RAP3, DBP, TXNIP, SPHK2, VPS52, TRAF7, BAHCC1, HNRNPA1L3, ZNF706, ZFPL1, R3HDM4, TEDC2, UBE2M, TPM3, SIX4, EFHD2, KMT2D, CAPN1, RGP1, RNF187, GABARAP, SRSF1, TRMT112, NRDC,
ABHD11, FLAD1, RAD23A, PRDX5, CRTC2, PCBP1, UBE2Q1, RPLP2, COPS6, KRT18, BCR, MIDN, MEN1, PPP1R18, RAI1, RAB34, NRM, PMVK, UBC, SHC1, MZF1, SOX1, AKT1S1, COX8A, VAMP2,
HOXB2, LMNA, MLLT6, RPS26, KDELR1

Study: PMC8384902
